Gene set: TG(24:0/18:3(9Z,12Z,15Z)/22:6(4Z,7Z,10Z,13Z,16Z,19Z))
Species: Homo sapiens
Database: Harmonizome dataset HMDB Metabolites of Enzymes
Link: http://www.hmdb.ca/metabolites/HMDB47579
Set type: metabolite
Association: protein-metabolite associations by manual literature curation
Measurement: association by literature curation

Genes (34):
- APOA1 (apolipoprotein A1)
- APOA4 (apolipoprotein A4)
- APOA5 (apolipoprotein A5)
- APOB (apolipoprotein B)
- APOC3 (apolipoprotein C3)
- APOE (apolipoprotein E)
- CD36 (CD36 molecule (CD36 blood group))
- CEL (carboxyl ester lipase)
- CES1 (carboxylesterase 1)
- CETP (cholesteryl ester transfer protein)
- CPT1A (carnitine palmitoyltransferase 1A)
- CPT1B (carnitine palmitoyltransferase 1B)
- CPT2 (carnitine palmitoyltransferase 2)
- DGAT1 (diacylglycerol O-acyltransferase 1)
- DGAT2 (diacylglycerol O-acyltransferase 2)
- LIPA (lipase A, lysosomal acid type)
- LIPC (lipase C, hepatic type)
- LIPE (lipase E, hormone sensitive type)
- LIPF (lipase F, gastric type)
- LIPG (lipase G, endothelial type)
- LPL (lipoprotein lipase)
- MGLL (monoglyceride lipase)
- MOGAT1 (monoacylglycerol O-acyltransferase 1)
- MOGAT2 (monoacylglycerol O-acyltransferase 2)
- MOGAT3 (monoacylglycerol O-acyltransferase 3)
- MTTP (microsomal triglyceride transfer protein)
- P4HB (prolyl 4-hydroxylase subunit beta)
- PLB1 (phospholipase B1)
- PNLIP (pancreatic lipase)
- PNLIPRP1 (pancreatic lipase related protein 1)
- PNLIPRP2 (pancreatic lipase related protein 2 (gene/pseudogene))
- PNPLA3 (patatin like domain 3, 1-acylglycerol-3-phosphate O-acyltransferase)
- PNPLA4 (patatin like domain 4, phospholipase and triacylglycerol lipase)
- SLC27A1 (solute carrier family 27 member 1)
